Organism: Homo sapiens
Source: Rat Genome Database disease ontology annotations
Evidence codes: IEP expression pattern; ISO sequence orthology

Genes annotated directly (2):
- ICAM1 (intercellular adhesion molecule 1): IEP PMID:9415270
- KCNJ8 (potassium inwardly rectifying channel subfamily J member 8): ISO PMID:11984590

Disease: Prinzmetal angina
A coronary artery vasospasm characterized by spasms of the coronary arteries that occur while at rest, generally late at night or early in the morning, resulting in severe chest pain with preserved exercise capacity.
Identifier: DOID:0111151
Synonyms: angina inversa; Prinzmetal's angina; Prinzmetal's variant angina; Prinzmetals angina; variant angina; variant angina pectoris
Parent terms: is a coronary artery vasospasm; is a intermediate coronary syndrome
